Organism: Homo sapiens
Source: Enrichr library Azimuth Cell Types 2021
Set type: marker genes of a cell type
Resource: https://azimuth.hubmapconsortium.org/

Genes (10):
SST, GRIK1, RPL35AP11, PAWR, NMU, EDNRA, QRFPR, ADCY2, GRIK2, DMD

Gene list: SST+ RPL35AP11+ Layer 5 GABAergic Neuron CL0000617
